Organism: Danio rerio
Source: ZFIN single-gene phenotypes, by affected structure or process
Aspect: biological process

Genes whose perturbation gives this phenotype (1):
- naca (nascent polypeptide associated complex subunit alpha): (disrupted) WT + MO1-naca ZDB-PUB-090217-35

Phenotype: muscle thin filament assembly
The aggregation, arrangement and bonding together of proteins to form the actin-based thin filaments of myofibrils in striated muscle.
Identifier: GO:0071689
Parent terms: is a actin filament organization; part of myofibril assembly
